# normal rate of protein movement within plasma membrane at cell side

Organism: Schizosaccharomyces pombe
Source: PomBase single-locus phenotype annotations

A cellular process phenotype observed in the vegetative growth phase of the life cycle in which the rate, or speed, of movement of one or more proteins within the plasma membrane of the lateral part of the cell is normal (i.e. indistinguishable from wild type).

Genes whose perturbation gives this phenotype (2):
- for3 (formin For3): for3delta (deletion, microscopy) PMID:25837586
- end4 (clathrin adaptor End4): end4delta (deletion, microscopy) PMID:25837586

Identifier: FYPO:0005806
Synonyms: normal rate of protein movement within plasma membrane at cell side during vegetative growth; normal rate of protein movement within plasma membrane at lateral part of cell
Parent terms: is a normal protein movement within plasma membrane during vegetative growth
